mitochondrial respiratory chain complex IV biogenesis (GO:0097034)
Drosophila melanogaster, FlyEnrichr library GO Biological Process 2018

Set type: genes annotated to a Gene Ontology biological process

Genes (12):
bsf, CG11562, CG13018, CG14483, CG17996, CG34242, CG42496, CG7382, Cox17, COX6B, l(3)87Df, Surf1
